Organism: Saccharomyces cerevisiae S288C
Source: Saccharomyces Genome Database phenotype annotations

Genes whose perturbation gives this phenotype (12):
- BAT1 (branched-chain-amino-acid transaminase BAT1): reduction of function, classical genetics PMID:32776205
- CAN1 (arginine permease CAN1): null, classical genetics PMID:33204707
- CAT2 (carnitine O-acetyltransferase CAT2): overexpression, classical genetics PMID:17156120
- CHA1 (L-serine/L-threonine ammonia-lyase CHA1): null, classical genetics, sorghum juice fermentation medium | α-amino nitrogen (270mg/ PMID:33397627
- CYS3 (cystathionine gamma-lyase CYS3): null, classical genetics PMID:33502852
- GAT1 (Gat1p): null, classical genetics PMID:33204707
- GDH1 (glutamate dehydrogenase (NADP(+)) GDH1): null, classical genetics, sorghum juice fermentation medium | α-amino nitrogen (270mg/ PMID:33397627
- GLY1 (threonine aldolase GLY1): null, classical genetics, 110.38% increase in the concentration of isobutanol alcohol PMID:33502852
- ILV1 (threonine ammonia-lyase ILV1): null, classical genetics, sorghum juice fermentation medium | α-amino nitrogen (270mg/ PMID:33397627; null, classical genetics, sorghum juice fermentation medium | α-amino nitrogen (65mg/L PMID:33397627
- LEU2 (3-isopropylmalate dehydrogenase): null, classical genetics, 42.11% increase in the concentration of isobutanol PMID:33502852
- PDC1 (indolepyruvate decarboxylase 1): null, classical genetics, sorghum juice fermentation medium | α-amino nitrogen (270mg/ PMID:33397627; null, classical genetics, sorghum juice fermentation medium | α-amino nitrogen (65mg/L PMID:33397627
- PDC6 (indolepyruvate decarboxylase 6): null, classical genetics, sorghum juice fermentation medium | α-amino nitrogen (270mg/ PMID:33397627

Phenotype: chemical compound accumulation: increased (isobutanol)
Parent terms: is a chemical compound accumulation: increased
